Disease: Spondyloperipheral dysplasia-short ulna syndrome
Species: Homo sapiens
Database: Orphanet rare diseases and associated genes
Description: Spondyloperipheral dysplasia-short ulna syndrome is a rare, genetic, primary bone dysplasia, with highly variable phenotype, typically characterized by platyspondyly, brachydactyly type E changes (short metacarpals and metatarsals, short distal phalanges in hands and feet), bilateral short ulnae and mild short stature. Other reported features include additional skeletal findings (e.g. midface hypoplasia, degenerative changes in proximal femora, limited elbow extension, bilateral sacralization of L5, clubfeet), as well as myopia, hearing loss, and intellectual disability.
Identifier: ORPHA:1856
Parent terms: is a Spondyloepiphyseal dysplasia and spondyloepimetaphyseal dysplasia; is a Type 2 collagen-related bone disorder

Associated genes (1):
- COL2A1 (collagen type II alpha 1 chain): disease-causing germline mutation(s), PMID:15316962 PMID:23545312
